# ISL1 (ISL LIM homeobox 1)

Organism: Homo sapiens
Source: ChEA3 tissue library, muscle
Content: genes co-expressed with the factor in samples of this tissue

Co-expressed genes (299):
ARHGAP42, HIC2, ARID3B, PCDH7, SALL1, NSUN7, PTPRD, MEX3A, GPR19, GRIP1, TRIM71, UGT3A2, TMEM88, IGF2BP1, DNAJC6, TRIM24, AFF2, CXXC4, SALL2, ARID3A, VANGL2, WNK3, COL2A1, PLEKHG4B, ILDR2,
HAND1, ZNF608, ASXL3, CNNM1, KRT8, KCNN2, CCNJL, DAB1, SINHCAF, RHPN2, CTTNBP2, CCDC183, EFNA1, FGFR3, SERTM1, MACROH2A2, PKP2, CBL, HAPLN4, UNC5C, KRT18, TYRO3, TMEM185A, LRRTM1, GATA4,
CSRP2, ELAPOR2, CDH3, RASL11B, MGAT3, PRTG, MAML3, ZMYM3, DSC2, NETO1, RP11-113C12.4, NRG3, FRMD4B, GPR143, ZMAT4, QPRT, FIGN, NELL1, NXPH2, PHF24, MYRF, TJP1, PRKCZ, CGNL1, MID1,
CDH2, ACVR1B, SHROOM2, ISYNA1, FAM169A, CNMD, SGPL1, FGF10, DLG3, APOE, ARID1A, GATA5, TGFB2, SGPP2, FAM241B, ZBBX, PHF21B, DOK6, TGIF2, NOL4L, KIAA1958, NUDT4, ETV1, DIPK1B, KCNIP4,
STRBP, DSG2, E2F5, ATF7IP2, SPECC1, USP51, AKIRIN1, CCKBR, TMEM125, EFNA4, LAMA1, KDM5B, ZNF702P, RELN, KCNMB4, LHX8, FGD6, PCYT1B, EZR, CHRNA3, FAT3, AC010980.2, LPAR2, GRIN2A, RBPMS2,
ZC4H2, SRSF12, SEC61A2, LLGL2, PURG, LEF1, KIF21A, CPXM1, ELFN1, DCAKD, FZD3, GNAS, PHC1, KIF5C, INPP5F, CLDN6, STX3, GRIK1, LAPTM4B, TOX, NELFA, RND2, PHC1P1, LGI2, ZNF48,
PLPPR3, TPM1, ASH2L, PPP1R13B, SLC39A10, PAK4, CADPS, CIMAP3, MPPED2, PTH1R, SOX4, GALNT8, NAALAD2, EPB41L3, TMEM41A, LIX1, PAFAH1B3, SSBP3, FGFR2, RBPMS, MDFI, OR5BH1P, ZBTB39, PCDHAC2, FRAS1,
SLIT2, PRICKLE1, SLC38A1, DIP2B, ARL5B, NINL, CRB2, SMARCC1, TDRP, WASF1, RP13-726E6.2, GRM8, OTX2, NKX2-6, ATP1B2, PLAGL2, LEPROTL1, ATP1A1, TRH, ATXN7L3B, BMP2, TET1, SMAD6, NME4, MAP3K1,
EPOR, INTS6L, HCN4, MIR1915HG, MARK1, CBX5, SLC18A3, EFNB3, BAMBI, TMEFF1, TMEM141, KIAA0319, FOXP4, IGF2BP3, BCL9, PBX3, PLEKHA8, MDK, NOL4, CCDC160, COLGALT2, MYOCD, NELL2, FIGNL2, SKIDA1,
YWHAZ, PCDHA3, PCDHA5, GATA3, KDM6A, NCCRP1, SERINC5, RALYL, SPINT2, ZNF467, SALL4, NLGN3, SMO, TMEM200C, LRRC1, RPS6KA1, RP11-93M12.1, DMRTC1B, DCAF7, PDK1, SHC2, AFDN, DSP, RAB3IP, TBX20,
SLC2A3, GFY, IGSF3, XPR1, F11R, SACK1H, PCDHA10, MYL7, SLC25A6, SPSB4, PCDHB15, LRFN1, SETD5, CHMP4C, ZNF280B, SORD, SERPINB9, NR6A1, NLK, TPM3P3, MYCN, ZCCHC3, COL6A4P2, NIPSNAP1, WLS,
LSR, RNF8, DENND5B, STOX2, SLC22A17, TMEM200B, GAPDHP49, OIT3, RP11-274E6.1, PCDHA11, SOX12, ITSN1, KRT19, GATA6, TMEM92, NEK3, ERVV-2, SAP130, AMHR2, PCDHAC1, RP11-556G22.1, HMGA2, MCUR1, CXADR
